Relations of Homo sapiens ABCC8 in curated interaction databases, through Pathway Commons

ABCC8 interacts with ABCC9 (BioGRID) [PMID 33961781]; ANK2 (IntAct/DIP) [PMID 19805355]; CRYBB1 (HPRD) [PMID 12941953]; ENSA (HPRD) [PMID 9653196]; F2RL1 (IntAct/BioGRID) [PMID 28298427]; HMGA1 (IntAct/BioGRID) [PMID 30021884]; HNRNPL (BioGRID) [PMID 28611215]; INS (BioGRID) [PMID 32457219]; KCNJ11 (IntAct/DIP/BioGRID/HPRD) [PMID 7502040, 12941953, 19805355, 29286281]; KCNJ8 (HPRD) [PMID 11160857]; KIF14 (BioGRID) [PMID 31586073]; LMBR1 (BioGRID) [PMID 33961781]; RAPGEF4 (BioGRID) [PMID 14660679].
ABCC8 is in a complex with KCNJ11 (IntAct) [PMID 9182806, 9382894, 9488482, 10194514, 14681455, 17021801 and 3 more].